Organism: Homo sapiens
Source: HGNC gene groups

Members (3):
- PLAC8 (placenta associated 8)
- PLAC8L1
- CNFN (cornifelin)

Gene group: PLAC8 family (PLAC8)
This group contains the human PLAC8 paralog set that encode the cysteine-rich Pfam domain PF04749. References: PMID:30427722.
Identifier: HGNC group 3597
